Organism: Homo sapiens
Source: LncTarD

Positively regulated targets (1):
- KRT7 (keratin 7): Gastric cancer, interact with mRNA, cell proliferation(+);cell migration(+); PMID 26876208

Regulator (lncRNA or gene): KRT7-AS (KRT7 antisense RNA 1)
